# ICD10:M86

Organism: Homo sapiens
Source: DISEASES (Jensen lab), knowledge channel; confidence from 1 to 5

Genes annotated directly (2):
- SAA2 (serum amyloid A2): confidence 3, AmyCo
- SAA1 (serum amyloid A1): confidence 3, AmyCo
